Organism: Homo sapiens
Source: miEAA, NPInter mature

microRNAs (14):
hsa-miR-96-5p, hsa-miR-18b-3p, hsa-miR-556-3p, hsa-miR-18a-3p, hsa-miR-6835-3p, hsa-miR-371a-3p, hsa-miR-548p, hsa-miR-182-3p, hsa-miR-548u, hsa-miR-1271-3p, hsa-miR-659-3p, hsa-miR-1226-3p, hsa-miR-570-3p, hsa-miR-589-3p

microRNA set: ESCO2
